anterior olfactory nucleus
Mus musculus, Alliance of Genome Resources curated wild-type expression

Identifier: EMAPA:35131
Parent terms: is a brain nucleus; part of olfactory cortex
Aspect: anatomical structure

Genes expressed here (76):
- Ophn1 (oligophrenin 1): (TS28, RNA in situ) PMID:12932438
- Kcnip4 (Kv channel interacting protein 4): (TS28, RNA in situ) PMID:16112838
- Jph4 (junctophilin 4): (TS28, RNA in situ) PMID:14559359
- Rgma (repulsive guidance molecule family member A): (TS28, RNA in situ) PMID:23457482
- Rtn4rl2 (reticulon 4 receptor-like 2): (TS28, RNA in situ) PMID:14664809
- Jph3 (junctophilin 3): (TS28, RNA in situ) PMID:14559359
- Sobp (sine oculis binding protein): (TS28, RNA in situ) PMID:21035105
- Cdh4 (cadherin 4): (TS28, RNA in situ) PMID:17278136; (TS27, RNA in situ) PMID:17278136
- Cadps2 (Ca2+-dependent activator protein for secretion 2): (TS28, immunohistochemistry) PMID:16506193
- Epha5 (Eph receptor A5): (TS27, knock-in reporter) PMID:19326470; (TS28, knock-in reporter) PMID:19326470; 1 more
- Dmrtb1 (DMRT-like family B with proline-rich C-terminal, 1): (TS28, RNA in situ) PMID:41630050
- Rtn4r (reticulon 4 receptor): (TS28, RNA in situ) PMID:14664809
- Nrgn (neurogranin): (TS28, RNA in situ) PMID:20693275
- Cntn5 (contactin 5): (TS28, RNA in situ) PMID:28346043
- Kcnip3 (Kv channel interacting protein 3, calsenilin): (TS28, RNA in situ) PMID:16112838; (TS28, RNA in situ) PMID:11161465
- Inka2 (inka box actin regulator 2): (TS28, RNA in situ) PMID:26292052
- C1ql3 (C1q-like 3): (TS28, RNA in situ) PMID:20525073
- Manf (mesencephalic astrocyte-derived neurotrophic factor): (TS28, RNA in situ) PMID:18718866
- Nek7 (NIMA (never in mitosis gene a)-related expressed kinase 7): (TS28, RNA in situ) PMID:11744387
- Med1 (mediator complex subunit 1): (TS28, RNA in situ) PMID:12270043
- Foxo6 (forkhead box O6): (TS28, RNA in situ) PMID:12857750
- Dact1 (dishevelled-binding antagonist of beta-catenin 1): (TS28, knock-in reporter) PMID:24681206
- Nrp2 (neuropilin 2): (TS27, RNA in situ) PMID:9331348; (TS28, RNA in situ) PMID:20006658
- Lrrtm1 (leucine rich repeat transmembrane neuronal 1): (TS28, RNA in situ) PMID:12676565
- Ntng1 (netrin G1): (TS27, RNA in situ) PMID:11804778
- Smarcd3 (SWI/SNF related BAF chromatin remodeling complex subunit D3): (TS28, RNA in situ) PMID:14701856
- Gpr155 (G protein-coupled receptor 155): (TS28, RNA in situ) PMID:20537985
- Galnt17 (polypeptide N-acetylgalactosaminyltransferase 17): (TS28, RNA in situ) PMID:7808217
- Cdh6 (cadherin 6): (TS28, RNA in situ) PMID:17278136; (TS27, RNA in situ) PMID:17278136
- Fam3c (FAM3 metabolism regulating signaling molecule C): (TS28, immunohistochemistry) PMID:27256505
- Lrrtm2 (leucine rich repeat transmembrane neuronal 2): (TS28, RNA in situ) PMID:12676565
- Elmo2 (engulfment and cell motility 2): (TS28, RNA in situ) PMID:31521773
- Npy1r (neuropeptide Y receptor Y1): (TS28, RNA in situ) PMID:9722158
- Cygb (cytoglobin): (TS28, RNA in situ) PMID:16899760
- Unc5d (unc-5 netrin receptor D): (TS28, RNA in situ) PMID:23457482
- Cxcl12 (C-X-C motif chemokine ligand 12): (TS27, RNA in situ) PMID:20681075
- Pcdh1 (protocadherin 1): (TS28, RNA in situ) PMID:18729229
- Prmt8 (protein arginine N-methyltransferase 8): (TS28, RNA in situ) PMID:17512914
- Cntn6 (contactin 6): (TS28, RNA in situ) PMID:10717476; (TS27, RNA in situ) PMID:10717476
- Neo1 (neogenin): (TS28, RNA in situ) PMID:23457482
- Cdh13 (cadherin 13): (TS27, RNA in situ) PMID:17278136; (TS28, RNA in situ) PMID:17278136
- Dip2a (disco interacting protein 2 homolog A): (TS28, knock-in reporter) PMID:26605542
- Cdh8 (cadherin 8): (TS28, RNA in situ) PMID:17278136; (TS27, RNA in situ) PMID:17278136
- Elmo3 (engulfment and cell motility 3): (TS28, RNA in situ) PMID:31521773
- Mef2a (myocyte enhancer factor 2A): (TS28, immunohistochemistry) PMID:9013788
- Unc5a (unc-5 netrin receptor A): (TS28, RNA in situ) PMID:23457482
- Plxna2 (plexin A2): (TS27, RNA in situ) PMID:11241833; (TS28, RNA in situ) PMID:11241833
- Rtn4rl1 (reticulon 4 receptor-like 1): (TS28, RNA in situ) PMID:14664809
- Ptprd (protein tyrosine phosphatase receptor type D): (TS27, RNA in situ) PMID:27026654
- Tbr1 (T-box brain transcription factor 1): (TS28, RNA in situ) PMID:7619531
- Gpr26 (G protein-coupled receptor 26): (TS28, RNA in situ) PMID:17363172
- Fras1 (Fraser extracellular matrix complex subunit 1): (TS28, RNA in situ) PMID:32333816
- Ntng2 (netrin G2): (TS27, RNA in situ) PMID:11804778
- Cadps (Ca2+-dependent secretion activator): (TS28, immunohistochemistry) PMID:16506193
- Lrrtm4 (leucine rich repeat transmembrane neuronal 4): (TS28, RNA in situ) PMID:12676565
- Rgmb (repulsive guidance molecule family member B): (TS28, RNA in situ) PMID:23457482
- Cdh10 (cadherin 10): (TS28, RNA in situ) PMID:17278136; (TS27, RNA in situ) PMID:17278136
- Kcnip2 (Kv channel-interacting protein 2): (TS28, RNA in situ) PMID:16112838
- Elmo1 (engulfment and cell motility 1): (TS28, RNA in situ) PMID:31521773
- Abi3bp (ABI family member 3 binding protein): (TS27, RNA in situ) PMID:19302145; (TS28, RNA in situ) PMID:19302145; 2 more
- Lrrk2 (leucine-rich repeat kinase 2): (TS28, RNA in situ) PMID:23675505
- Scgn (secretagogin, EF-hand calcium binding protein): (TS27, immunohistochemistry) PMID:20529129
- Ntrk3 (neurotrophic tyrosine kinase, receptor, type 3): (TS28, RNA in situ) PMID:8223273
- Nrg3 (neuregulin 3): (TS28, RNA in situ) PMID:9275162
- Cdh2 (cadherin 2): (TS27, RNA in situ) PMID:17278136; (TS28, RNA in situ) PMID:17278136
- Utrn (utrophin): (TS28, RNA in situ) PMID:7731967
- Frrs1l (ferric-chelate reductase 1 like): (TS28, knock-in reporter) PMID:27236917
- Unc5c (unc-5 netrin receptor C): (TS28, RNA in situ) PMID:23457482
- Fstl1 (follistatin-like 1): (TS28, RNA in situ) PMID:19595790; (TS27, RNA in situ) PMID:19595790
- Cdh11 (cadherin 11): (TS28, RNA in situ) PMID:17278136; (TS27, RNA in situ) PMID:17278136
- Tafa1 (TAFA chemokine like family member 1): (TS28, knock-in reporter) PMID:32123192
- Plxna3 (plexin A3): (TS27, RNA in situ) PMID:11241833; (TS28, RNA in situ) PMID:11241833
- Adam11 (a disintegrin and metallopeptidase domain 11): (TS28, RNA in situ) PMID:12088751
- Lsamp (limbic system-associated membrane protein): (TS28, RNA in situ) PMID:9221918
- Kcnip1 (Kv channel-interacting protein 1): (TS28, RNA in situ) PMID:16112838
- Plp1 (proteolipid protein (myelin) 1): (TS28, immunohistochemistry) PMID:12966208; (TS28, immunohistochemistry) PMID:10493736
